Organism: Mus musculus
Source: Alliance of Genome Resources disease annotations
Evidence codes: IEA electronic annotation

Associated genes (1):
- Pde8b (phosphodiesterase 8B): implicated via orthology, IEA based on PDE8B (Hsa)

Disease: primary pigmented nodular adrenocortical disease 3
A primary pigmented nodular adrenocortical disease that has material basis in heterozygous mutation in the PDE8B gene on chromosome 5q13.3.
Identifier: DOID:0070548
Synonyms: adrenal Cushing syndrome, due to PPNAD3; PPNAD3
Parent terms: is a primary pigmented nodular adrenocortical disease
